RFX4 (regulatory factor X4)
Homo sapiens, ChEA3 tissue library, upper GI

Content: genes co-expressed with the factor in samples of this tissue

Co-expressed genes (300):
NRBF2P4, TRAV39, RBM17P3, RP4-800G7.1, NMUR1, PRSS36, HAS2, CYP51A1P3, PRKAR2B, RPL12P23, RP11-618I10.1, RAB6C, SLC6A2, CLVS1, ZNF423, TMEM270, RP11-467I20.3, NOP56P1, SHLD3, ATP8A2P3, CLEC2D, RPL12P16, ZNF620, HEATR6, LYRM9,
MAP2K4P1, AC104306.1, TM4SF18, CNTNAP1, AMDHD1, RPS7P14, MYADML, FRG1GP, APOC1P1, MTF1, EIF2S2P4, MTERF2, TSG101, RPL34P1, BRI3BPP1, EEF1A1P22, LRGUK, CH17-260O16.1, ACRV1, IFIT5, HSPA12B, FAAP20, RP11-10F11.4, LRRC75B, ZBTB46,
ZC3H3, ST6GALNAC5, AC254788.1, ZSCAN4, ADGRF5P1, RPS20P22, CYP27A1, PMPCB, FMNL2, ACSL6, RNF25, POLRMT, ATXN2, ITGAE, AFG1L, POLR2F, ATG12, RPL37P6, FITM2, SLC35A5, ELMO1, RHOXF2B, SEMA3A, SARDH, GS1-124K5.2,
RPL12P6, NDUFB10, PRELID1P1, SEC61G, ELP5, CICP22, KIRREL3, MRFAP1L1, VKORC1, NT5M, AKR1B15, VPS29, METTL1, GPR137B, DUT, OXLD1, AMACR, MDS2, RP11-162A12.3, MEIS2, H4C12, GRM7, GNAL, AACS, LY9,
HNRNPR, CDH12P4, MMGT1, PARP2, EPC2, RTL6, ANKDD1A, ZBTB38, MTND2P12, RASA4B, AFAP1L1, MTCO1P22, SLC26A7, ASNSD1, NEDD1, RP11-36C20.1, RBMS1, FBLN1, VSX1, PSMB5, MNAT1, TRPM1, NIPSNAP3A, RP11-889L3.1, SYDE1,
MORN1, CACNA1G, WBP4, ATAT1, CDH12P1, CDH12P3, RP11-974F13, ZNF587P1, POT1, MGARP, C6orf136, ARGFXP1, TPP2, NBPF25P, NUDCD2, TEX13C, RPS7P10, RP11-192H23.4, RP11-974F13.1, TOX, GLB1L, TMEM41A, SCAND1, TBL1XR1, REPIN1,
ENTPD2, LIPT1, ARNT, ENY2, CCDC43, MYH10, LIN28A, RP13-228J13.5, LONP2, AP2S1, ZNF566, BBS7, AR, RFX1, CD302, AL161905.1, TIMM21, PM20D2, POLK, ABITRAM, HTR3B, TFAM, TMEM234, SNRPC, CTCFL,
ATP5F1EP2, CETN2, ARHGAP9, LUC7L2, ZNF329, MCEE, AC019097.7, RP11-302F12.1, RPL7AP6, SLC25A27, CDA, DCLRE1B, MATN2, CLPP, SNX1, SIRPB1, ZNF510, MTAP, C1QTNF4, MPP3, SMPD4P1, RPS27P29, TM2D3, LRRC23, KCNB1,
SNRNP25, GXYLT2, CXCR5, PPP5D1P, ZSWIM5, RP11-475C16.1, RPSA2, RP11-730A19.5, COA1, RGMB, SSBP4, APOL4, CIAO2A, RPL21P28, AC008565.1, COPS4, THBS2, RP11-364B14.3, CSMD1, RPL37, RPL10AP6, ZNF606, CDKL1, RP6-159A1.2, RPS19BP1,
EMC3, ANKRD26P3, ZNF143, TSPAN5, ATRNL1, RPL5P17, DONSON, NCKAP5, MEAK7, FAH, SLC51B, MTFR1, NBPF2P, RP11-20O24.4, USP31, ANKRD35, PLPPR1, TMEM210, HAUS1, GAPDHP64, PNPT1, CATSPERQ, EAPP, ACTL6B, TRAPPC6A,
TRIM9, DNAJB14, RAB3GAP2, PIN4, RUNX1T1, RP11-468E2.4, TMC2, L1TD1, SEPTIN14P19, CD226, CCDC138, GAR1, NGRN, RNF20, CCDC68, EIF4E3, RXRB, CALB1, RP11-2H8.4, WEE1, UBE3D, ATP5F1D, BANP, CIMIP2B, PEX11B,
RP11-766F14.2, DENND2B, RP11-159H22.1, NOVA1, CDKL5, KCNA3, PDCD10, GPATCH1, MCM3, SLC19A3, PILRB, MIR9-1HG, EFCC1, SLC10A4, ZNF875, USP9YP4, MOB1B, SNTG1, CEP170, PSME2, SMIM7, RAC3, RP11-366L18.1, SEM1, MS4A10
